Organism: Homo sapiens
Source: miEAA, miRTarBase mature

microRNAs (22):
hsa-miR-4739, hsa-miR-193b-3p, hsa-miR-548s, hsa-miR-320b, hsa-miR-1321, hsa-miR-4323, hsa-miR-3190-5p, hsa-miR-6760-5p, hsa-miR-4463, hsa-miR-629-5p, hsa-miR-7977, hsa-miR-145-5p, hsa-miR-4494, hsa-miR-3162-5p, hsa-miR-2909, hsa-miR-6799-5p, hsa-miR-4524b-3p, hsa-miR-1225-3p, hsa-miR-1296-5p, hsa-miR-3926, hsa-miR-4756-5p, hsa-miR-193a-3p

microRNA set: RTKN
